# MAD1 complex

Organism: Homo sapiens
Source: Gene Ontology annotations
Aspect: cellular component
Evidence codes: IEA electronic annotation; IPI physical interaction

A protein complex involved in the assembly of the mitotic checkpoint complex that in turn inhibits the anaphase promoting complex/cyclosome (APC/C).

Genes annotated directly (1):
- MAD1L1 (mitotic arrest deficient 1 like 1): part of, IPI PMID:22493223; IEA

Identifier: GO:1990706
Synonyms: MAD1 homodimer
Parent terms: is a protein-containing complex
